Disease: Endogenous Hyperinsulinism
Species: Homo sapiens
Database: DisGeNET, all sources
UMLS: C1257963
Class: Disease or Syndrome

Score 0.3 or more (26):
CD40, CD68, COL3A1, TSC22D3, FANCA, FANCC, FBN1, FCGR3B, GCG, GLUD1, GPX1, HMOX1, INS, INSR, IRS1, ITGAM, LEP, LEPR, MC4R, MRC1, NOS3, PTPN1, CCL2, TNF, CD163,
NEIL1
